cytosine deaminase activity
Escherichia coli K-12, Gene Ontology annotations

Catalysis of the reaction: cytosine + H2O = uracil + NH4+.

Identifier: GO:0004131
Parent terms: is a hydrolase activity, acting on carbon-nitrogen (but not peptide) bonds, in cyclic amidines; is a deaminase activity
Aspect: molecular function
Evidence codes: EXP inferred from experiment; IBA biological aspect of ancestor; IDA direct assay; IEA electronic annotation

Genes annotated directly (1):
- codA (cytosine/isoguanine deaminase): enables, EXP PMID:15381761; EXP PMID:21545144; EXP PMID:21604715; IDA PMID:8226944; 2 more
